Fos (Fos proto-oncogene, AP-1 transcription factor subunit) (part 5 of 6)
Mus musculus, UniBind robust binding sites

Method: ChIP-seq peaks with a well-placed motif match, within 1000 bases of a transcription start site; from most of the collection's experiments

Genes with a site, most supported first, continued:
Ssmem1, Gm6117, Chchd3, Kdm7a, Adck2, Braf, Or10ac1, Tcaf1, Tpk1, Cntnap2, Rny3, Pals2, ENSMUSG00000108145, Gm29430, Ggct, Herc6, Hpgds, Il23r, Igkv10-96, Rpia, Rnf103, Vamp8, Tgoln1, Gm44435, ENSMUSG00000079511,
Ccdc142, Mogs, Mob1a, Tex261, Gm33024, Exoc6b, Spr, Alms1, Snrpg, C87436, Asprv1, Mxd1, Snrnp27, Arhgap25, Gm44198, Aplf, E230015B07Rik, Mcm2, ENSMUSG00000097693, 1810044D09Rik, 4930590J08Rik, Gm7812, Gm18422, Gm43946, Lmcd1,
Rpusd3, Emc3, Fancd2, Atg7, Gm44331, Gm17482, Pparg, Mbd4, Ift122, Washc2, 9530062K07Rik, Gm44103, Or13a1, Lrtm2, Iqsec3, Mfap5, Gm16557, Clec4a4, Chd4, Mir7045, Akap3, Tigar, ENSMUSG00000106843, Gm44371, BC064078,
Gm44000, Gm44135, Gm44182, Lockd, Gm19434, Pyroxd1, Gm15687, Bcat1, ENSMUSG00000087277, Gm15499, Rassf8, Sspn, Ppfibp1, Sinhcaf, Cacng7, Leng1, Gm15929, Rps9, Ppp6r1, Gm44878, Hspbp1, Tmem150b, Sbk3, Gm45069, Gm20715,
Zim1, Zfp418, Zscan18, Zfp329, Zfp128, Hif3a, Eml2, ENSMUSG00000097266, Clptm1, Nectin2, Cblc, Gm16174, Bcl3, Zfp180, Zfp112, Zfp108, Atp1a3, Erf, Lipe, Itpkc, Zfp974, Gm26891, Rps16, ENSMUSG00000077711, Acp7,
Gm44618, Gm17199, Zfp27, Mir7668, Gm44872, Arhgap33, Psenen, U2af1l4, Gm49396, Zbtb32, Haus5, Gm21982, Tmem147, Tmem147os, Dmkn, Gm10640, ENSMUSG00000097509, Ankrd27, Ccne1, Zfp619, Iglon5, Zfp175, Gm44818, Klk10, Gm15517,
Pold1, Kcnc3, ENSMUSG00000109491, Ptov1, Flt3l, Gm45713, Gm45619, Cyth2, Gm45444, Grin2d, Saal1, Gm29296, Tubgcp5, Mir344c, Pcsk6, Gm20684, Chsy1, Lysmd4, 1700112J16Rik, ENSMUSG00000086628, B130024G19Rik, Rgma, A730056A06Rik, Gm7580, Akap13,
Gm44835, Gm37608, Pex11a, Wdr93, Idh2, Prc1, Gm15880, Iqgap1, Pde8a, Cpeb1, Tmc3, Stard5, Gm16638, Ctxnd1, Gm6230, Gm2546, Crebzf, Gm45159, Gm45161, Gm37008, Pcf11, ENSMUSG00000054061, ENSMUSG00000089259, Nars2, C230038L03Rik,
Rsf1, Aamdc, Pak1, Or2at4, Xrra1, Spcs2, Gm18959, Pgm2l1, Ucp2, Mir3102, Mir139, Il18bp, Apbb1, ENSMUSG00000086414, Wee1, Gm21123, Copb1, Gm23229, Gm44550, Ldaf1, ENSMUSG00000053358, Plk1, ENSMUSG00000086942, Lcmt1, Nfatc2ip,
Sgf29, 2510046G10Rik, Pagr1a, Maz, Kif22, Zfp764l1, Zfp688, Phkg2, Gm28198, Rnf40, Cfap119, Ctf2, Fbxl19, Kat8, Rusf1, Tial1, ENSMUSG00000108614, Plekha1, Pstk, Oat, Abraxas2, Fank1, Gm45339, Mki67, ENSMUSG00000110115,
Adam8, Echs1, Mtg1, Pgghg, B4galnt4, Mir210, Pnpla2, Gm10575, Tollip, Dusp8, ENSMUSG00000109958, ENSMUSG00000109936, Krtap5-4, ENSMUSG00000099240, Slc67a1, Cars1, ENSMUSG00000086828, Osbpl5, Arhgef18, Retn, Timm44, Ccl25, Elavl1, Myo16, Gm44714,
Cars2, Ankrd10, Mir7238, Gm45592, F10, Lamp1, Coprs, Tdrp, Erich1, ENSMUSG00000074461, Gm20786, 6820431F20Rik, Nek3, Polb, Ikbkb, Gins4, ENSMUSG00000110110, Fgfr1, Lsm1, Bag4, Gm45413, Thap1, ENSMUSG00000110222, ENSMUSG00000110351, Erlin2,
Adgra2, Gm45252, Rnf122, Tex15, Ppp2cb, Gm45349, Ppp1r3b, Gm45469, Trmt9b, ENSMUSG00000081316, B430010I23Rik, Fat1, ENSMUSG00000097491, Gm45458, Snx25, Gm15634, Acsl1, ENSMUSG00000109759, Wwc2, Dctd, 1190028D05Rik, ENSMUSG00000109930, Gm16178, Gm45517, Tmem192,
Gm45242, Marchf1, Gm24677, Nat3, Cope, Ddx49, Klhl26, Rex1bd, Kxd1, Gm45546, Ccdc124, Babam1, Ushbp1, Ankle1, Abhd8, Ano8, Mvb12a, Niban3, Zfp617, Fam32a, Gm45820, Prmt9, Otud4, ENSMUSG00000094594, Tbc1d9,
ENSMUSG00000074228, ENSMUSG00000110580, Adgrl1, Mir8111, Dcaf15, Gm26887, Ier2, Syce2, ENSMUSG00000110386, Cks1brt, Vps35, Orc6, Cnep1r1, ENSMUSG00000062704, Gm28516, Gnao1, Mt1, Arl2bp, Cx3cl1, Polr2c, Gm31518, Tradd, Tppp3, Pskh1, Slc7a6,
Tango6, Pdf, Wwp2, ENSMUSG00000110625, Txnl4b, Dhx38, Dhodh, Atxn1l, Chst4, Cmtr2, ENSMUSG00000090039, Ddx19a, Ddx19b, Pdpr, Gm30052, Nudt7, ENSMUSG00000090217, Maf, Mlycd, Necab2, Cotl1, ENSMUSG00000104484, Foxc2, Fbxo31, Zcchc14,
Klhdc4, ENSMUSG00000077421, ENSMUSG00000097812, Gm37497, Piezo1, Cdk10, Nup133, Gm45890, Taf5l, Ttc13, Exoc8, Gm45875, Irf2bp2, Gm31718, Gm32856, Gm10722, Gm10719, Cwf19l2, Mmp3, Gm16833, Arhgap42, Ccdc82, Phxr4, Gm17571, Maml2,
ENSMUSG00000111085, Mre11a, Ankrd49, Gm47154, Med17, Gm22620, Gm24357, Gm23455, Cep295, Zfp266, Fbxl12, Ppan, Kri1, Slc44a2, Gm39302, Yipf2, Timm29, Mir1946b, Rab3d, Elavl3, Anln, ENSMUSG00000111275, Gm47716, Gm38346, Pknox2,
Siae, Spa17, Gm47347, ENSMUSG00000064791, ENSMUSG00000095118, Gm48737, ENSMUSG00000111167, ENSMUSG00000097617, Hyou1, ENSMUSG00000111088, Slc37a4, Gm26306, Cenatac, Gm24166, Mir7086, ENSMUSG00000110997, A830035O19Rik, Nxpe4, Gm5617, Rbm7, Usp28, Ankk1, ENSMUSG00000094255, Ppp2r1b, Sik2,
Gm47828, Gm48292, Pstpip1, Snx33, Imp3, Snupn, Sin3a, Stoml1, Adpgk, Bbs4, Gm49334, ENSMUSG00000111180, I730028E13Rik, Gm34424, Anp32a, Cln6, ENSMUSG00000094201, Rpl4, Zwilch, Snapc5, Ints14, Ppib, Snx1, Ca12, Gm47047,
Gtf2a2, Adam10, ENSMUSG00000087744, Mns1, Gnb5, ENSMUSG00000111348, Tmod3, Tmod2, Elovl5, Gsta1, Gsta13, Mto1, Gm17324, Gm46138, Filip1, Htr1b, Phip, ENSMUSG00000111839, LOC118567674, Bckdhb, Gm36278, Ube3d, ENSMUSG00000094179, Gm23707, Bcl2a1a,
Bcl2a1b, Gm29094, Gm5370, Paqr9, Gm50488, Lrrc78, ENSMUSG00000102097, Cldn18, Nck1, Dnajc13, Aste1, Nek11, Dusp7, Gm37612, Manf, ENSMUSG00000090207, Gm17040, Hemk1, ENSMUSG00000102300, ENSMUSG00000088955, Rnf123, Gm37401, Impdh2, Ndufaf3, ENSMUSG00000092915,
Mir191, Gm37714, ENSMUSG00000103785, Uqcrc1, Pfkfb4, Gm38004, Ccdc51, Tma7, Gm7628, Gm42432, Smarcc1, Setd2, Prss43, Rp31-ps19, Clasp2, Cmtm6, Azi2, Vill, Plcd1, Dlec1, Gm47043, Gm47092, Gm47122, Gm26797, Gm47136,
Zfp445, 1110059G10Rik, Kif15, Kcnd1, Gm6787, 5730405O15Rik, Usp9x, Elk1, Dock11, Ndufa1, Rnf113a1, Thoc2, Xiap, Zdhhc9, Ints6l, Arhgef6, Fgf13, ENSMUSG00000077309, Vma21, Cetn2, Nsdhl, Idh3g, Ssr4, Emd, Atp6ap1,
G6pdx, Gab3, Mtcp1, Brcc3, Gm5941, Arhgef9, Mir223, Efnb1, Igbp1, Gm6184, ENSMUSG00000082729, 5330434G04Rik, Gm14857, Tasl2, Nap1l3, Armcx6, Gprasp1, Armcx5, Tceal8, Phf8, Ribc1, Smc1a, Kdm5c, Kantr, Nbdy,
ENSMUSG00000109128, Rbbp7, Gemin8, Tceanc, Mrpl15, Rgs20, Atp6v1h, Vxn, Snord87, Cspp1, ENSMUSG00000083422, Gm5523, Gm7568, Tmem70, Paqr8, 6720483E21Rik, Mir30a, Smap1, Gm10222, Gm28439, Gm28438, Gm37211, Gm28624, Prim2, 1700001G17Rik,
Gm23792, Mir5103, ENSMUSG00000102336, Gm28415, Hs6st1, Uggt1, Gm37909, Gm38115, Tmem131, Vwa3b, ENSMUSG00000102231, ENSMUSG00000102650, Gm26805, Rev1, Aff3, Tbc1d8, 1700066B17Rik, Gm16894, ENSMUSG00000102676, Slc9a2, Gm23126, ENSMUSG00000041878, Tex30, Col5a2, Cavin2,
Gm28177, Gm31812, Nemp2, Ormdl1, Pms1, Gm28778, Hecw2, Gm36955, Pgap1, Hspd1, Hspe1, Boll, Sgo2a, Ppil3, Nif3l1, Tmem237, ENSMUSG00000097573, Gm37531, ENSMUSG00000102549, Rpl18-ps1, Gm37121, Zdbf2, ENSMUSG00000087561, Creb1, Pikfyve,
Myl1, Lancl1, Ikzf2, Gm37930, ENSMUSG00000094655, Smarcal1, Ctdsp1, Usp37, Rnf25, Stk36, Cdk5r2, Glb1l, Stk16, Speg, Obsl1, Gm15181, Gm29069, ENSMUSG00000099364, Gm19027, ENSMUSG00000101483, Gm38062, ENSMUSG00000087008, Gm28942, Gm37738, Sp110,
Gm16094, Sp140, Spata3, Nucleolin, ENSMUSG00000073627, Dis3l2, Usp40, Gm15369, Gm38312, Agap1, Ilkap, Or9s13, Mab21l4, Sned1, Farp2, Thap4, Atg4b, Dtymk, Gm53038, Gm29461, Relch, Pign, Tnfrsf11a, ENSMUSG00000054006, Bcl2,
Serpinb10, ENSMUSG00000101846, Clasp1, Gm29454, Gm27184, Tmem185b, Gm37745, Ptpn4, Steap3, Actr3, Nckap5, Ccnt2, 2900009J06Rik, Cxcr4, Il19, Slc41a1, Rab29, Elk4, Slc60a1, Klhdc8a, Nuak2, Dstyk, Gm38308, Mdm4, Gm29257,
Gm19461, Snrpe, ENSMUSG00000096676, Tmem183a, Rabif, Ptprv, Ipo9, Nav1, Gm37057, Cfh, Rgs1, Rgs18, Ptgs2os2, ENSMUSG00000096851, ENSMUSG00000100357, Niban1, Edem3, 2810414N06Rik, Lamc2, Gm46246, Npl, Rgs8, Gm29290, A830008E24Rik, 4930452N14Rik,
4930532M18Rik, Mr1, BC034090, Tdrd5, ENSMUSG00000103705, Abl2, Ralgps2, ENSMUSG00000101905, Snord78, Gm23212, Klhl20, Prdx6, Fmo4, ENSMUSG00000092188, Gm24940, Gm16587, Gm26685, Gm32569, Adcy10, Ildr2, Nuf2, Gm36980, Rgs4, Gm37502, Sh2d1b2,
Gm7299, Olfml2b, Usf1, Cd84, Igsf8, Kcnj9, Pigm, ENSMUSG00000104351, Apcs, Or10j3b, Ifi213, Ifi208, ENSMUSG00000102187, ENSMUSG00000102603, Gm38104, ENSMUSG00000103367, ENSMUSG00000102432, Catspere1, Sccpdh, Gm37267, Parp1, Gm38293, Gm37664, 1700047M11Rik, Trp53bp2,
ENSMUSG00000073482, Gm37069, Brox, Taf1a, Rpl21-ps1, Iars2, Gm37785, Lyplal1, Gm37272, Rrp15, ENSMUSG00000097784, Spata17, Gpatch2, Kctd3, Ptpn14, Smyd2, Rps6kc1, ENSMUSG00000103964, Gm37168, Ints7, Dtl, Lpgat1, Slc30a1, 1700034H15Rik, Gm10516,
Gm37055, A130010J15Rik, Gm38036, Cd34, Mir29b-2, Mir29c, Mthfd1l, Gm21781, Syne1, Lrp11, Lats1, Gm24726, Gm26674, Gm48743, Gm6150, 4930598N05Rik, Gm31904, Epm2a, ENSMUSG00000080519, B230208H11Rik, Gm48843, Gm48068, Gm40604, Gm18942, Gm33056,
Ifngr1, ENSMUSG00000111006, Gm33728, Hbs1l, 4930455C13Rik, Gm26581, ENSMUSG00000097705, ENSMUSG00000097352, Raet1d, Slc2a12, ENSMUSG00000112397, Slc18b1, Vnn3, ENSMUSG00000081259, Enpp3, ENSMUSG00000111970, Mtcl3, ENSMUSG00000056316, 9330159F19Rik, Gm48233, ENSMUSG00000110744, Hey2, Gm47823, Gm19073, Rsph4a,
Calhm6, Gm47445, Gm26564, Tspyl4, Nt5dc1, Hdac2, Marcks, Gm48172, ENSMUSG00000111358, Slc60a2a, Gm31992, Rpf2, ENSMUSG00000111108, Zbtb24, Ccdc162, Afg1l, Scml4, ENSMUSG00000111293, Crybg1, ENSMUSG00000075162, Gm47388, Gm47389, Prep, Gm47504, Gm6991,
Sim1, Asf1a, ENSMUSG00000112327, Duxf3, Gm18042, Sh3rf3, ENSMUSG00000055958, Ddit4, Vsir, Mir466j, Gm48086, Lrrc20, D830039M14Rik, Fam241b, Hk1, Supv3l1, 4930507D05Rik, Vps26a, Rufy2, Hnrnph3, Pbld2, Ctnna3, Lrrtm3, Gm31763, Gm49454,
Egr2, ENSMUSG00000074999, 4930563J15Rik, Gm7594, Gm48025, Ube2d1, Pcdh15, Specc1l, Gstt1, Adarb1, Slx9, Aire, Gatd3a, Agpat3, Gm47992, Gm47015, Polrmt, Gm17134, ENSMUSG00000111897, Wdr18, Cnn2, Pwwp3a, Gamt, Rps15, Mex3d,
Csnk1g2, Ap3d1, Slc39a3, Sgta, Map2k2, Nmrk2, Atcay, Tjp3, Dohh, Ncln, Gna15, Gna11, Zfp873, Eid3, Washc4, Appl2, Gm34184, Polr3b, ENSMUSG00000097309, Gm38575, ENSMUSG00000112479, Rtcb, Gm19989, 1810014B01Rik, Gm30073,
Nup37, Parpbp, Dram1, Arl1, Gm4925, Utp20, Actr6, Ikbip, Apaf1, Gm31592, Rmst, Mir1931, Elk3, Amdhd1, Ccdc38, Snrpf, 4933408J17Rik, Usp44, Gm48126, ENSMUSG00000111349, Fgd6, Vezt, Gm49628, Gm16155, Cep83,
Cep83os, ENSMUSG00000089146, Gm48868, Cradd, 5730420D15Rik, Mrpl42, Ube2n, Nudt4, Gm47667, ENSMUSG00000074780, Gm33377, Gm33543, Gm47725, Gm48427, Gm33782, ENSMUSG00000112354, ENSMUSG00000079183, Gm37631, Poc1b, Galnt4, Gm48768, ENSMUSG00000112544, Gm47032, Lrriq1, Ppp1r12a,
Gm28592, Zfc3h1, Ptprr, Cnot2, Gm31593, Cct2, Lyz2, Lyz1, Cpsf6, ENSMUSG00000096357, Saxo6, Cand1, Hmga2, 4921513I03Rik, Gm48202, Msrb3, Tbc1d30, Rxylt1, ENSMUSG00000112237, Usp15, ENSMUSG00000099088, Gm4129, Gm30539, Gm4178, Pip4k2c,
ENSMUSG00000098057, Arhgap9, Shmt2, Nab2, Rbms2, Gm23241, Zc3h10, Rps26, Pym1, Dnajc14, Rdh5, Or6c3b, Or6c6c, Or6c216, ENSMUSG00000082658, Drg1, Inpp5j, Dusp18, Tcn2, Gal3st1, Mtfp1, Sf3a1, Ccdc157, Castor1, Gm11956,
Mrps24, Ykt6, ENSMUSG00000084280, Gm24000, Nacad, Gm11982, Ikzf1, ENSMUSG00000085652, Vstm2a, Sec61g, Ppp3r1, C1d, Gm12022, Spred2, Gm12034, Gm12042, Tmem17, Gm12053, Pus10, Pex13, Bcl11a, Mir6372, Fancl, Cfap36, Ccdc88a,
Prorsd1, ENSMUSG00000085165, Sptbn1, Sh3pxd2b, Efcab9, Npm1, 4930469K13Rik, Gm12135, Il12b, ENSMUSG00000082750, ENSMUSG00000083017, ENSMUSG00000081251, Sox30, Cyfip2, Med7, Sgcd, Trim41, Tgtp2, Or2y1g, Rnf130, Tbc1d9b, Jade2, Skp1, Hspa4, Zcchc10,
Gm11188, ENSMUSG00000049427, Il4, Il13, Rad50, Slc22a21, ENSMUSG00000086039, Tnip1, Gm2a, Slc36a1, ENSMUSG00000065806, Sap30l, 2010001A14Rik, ENSMUSG00000083657, Larp1, Gm12246, Gemin5, Zfp692, 2310033P09Rik, ENSMUSG00000072898, Snap47, Jmjd4, Or2w25, Flii, ENSMUSG00000080912,
Ulk2, Mmgt2, Arhgap44, Tmem220, Adprm, Sco1, Stx8, Cfap52, Mir6406, Arhgef15, Rangrf, Aurkb, 9130213A22Rik, Cntrob, Trappc1, Rnf227, Kdm6b, ENSMUSG00000098432, Tnfsf13, Spem3, Acap1, Slc16a11, Bcl6b, 4930544D05Rik, Pfn1,
Eno3, Zfp3, Txndc17, 4933427D14Rik, Gm57849, Spns3, Ube2g1, ENSMUSG00000089224, Ctns, Shpk, Or3a10, Rap1gap2, Ccdc92b, ENSMUSG00000093164, Mettl16, Hic1, Gm12336, Wdr81, Scarf1, Slc43a2, ENSMUSG00000109715, Glod4, Mrm3, Nxn, Cpd,
Nufip2, Eral1, Poldip2, Vma12, Tmem97, ENSMUSG00000085115, Ccnq, Nos2, Lgals9, Wsb1, Nf1, ENSMUSG00000084969, ENSMUSG00000086474, Adap2, Rhot1, Myo1d, Lig3, Gm11423, Unc45bos, Slfn5, Snord7, Ap2b1, Ccl6, Rpl9-ps1, ENSMUSG00000083664,
Wfdc17, Wfdc21, Tada2a, Med13, Tubd1, Rps6kb1, Gm11478, Cltc, Gm22387, Trim37, Gm11491, ENSMUSG00000098641, ENSMUSG00000104896, Supt4a, ENSMUSG00000084796, Tspoap1, Lpo, Srsf1, Gm11508, Gm15892, Mrps23, Msi2, Tom1l1, B230206L02Rik, Ankrd40cl,
Mycbpap, Acsf2, Col1a1, Slc35b1, Gm29477, ENSMUSG00000082981, Gm11534, ENSMUSG00000075589, Cbx1, Scrn2, Mrpl10, Lrrc46, Osbpl7, Gm11574, Tbx21, Gm11572, Gm11594, Socs7, ENSMUSG00000085586, ENSMUSG00000093004, Mllt6, Pcgf2, Pip4k2b, Mir8102, Lasp1,
B230217C12Rik, Fbxo47, Gm11630, Rpl19, Gm11631, Ppp1r1b, Erbb2, Msl1, Gm23451, Smarce1, Krt25, A830036E02Rik, Krtap2-21, Krt31, Krt19, Krt16, Gm12348, Fkbp10, P3h4, Klhl10, Nt5c3b, Klhl11, Odad4, Kat2a, Stat5a,
Psmc3ip, ENSMUSG00000092762, Rpl27, Vat1, Rdm1, Dhx8, Etv4, ENSMUSG00000085594, Lsm12, G6pc3, Mir6930, Slc25a39, ENSMUSG00000086283, Fam187a, Dcakd, Hexim2, Gm22000, Efcab3, ENSMUSG00000099681, Mrc2, Ace, Ftsj3, Psmc5, Smarcd2, Polg2,
Prkca, Cep112, Rgs9, Prkar1a, Abca6, Gm11674, ENSMUSG00000085324, Cog1, Vcf1, 1700092K14Rik, Rpl38, Ttyh2, Kif19a, Cd300c2, Cd300lf, Rab37, Slc38a12, Fads6, Hid1, Kctd2, Atp5pd, Sumo2, Tsen54, Caskin2, Galk1,
Mrpl38, Srp68, Galr2, Exoc7, Prcd, St6galnac2, Mxra7, Afmid, Tk1, Cep295nl, Lgals3bp, Cbx2, Ccdc40, Tbc1d16, Gm11766, Gm11770, 0610009L18Rik, Oxld1, Ccdc137, Pcyt2, Dcxr, Fasn, Csnk1d, Gm11792, Rab40b,
Metrnl, Rab10, Dnmt3a, Dnajc27, Adcy3, Sf3b6, Klhl29, Hs1bp3, Gm47391, Cyria, Ddx1, Gm48311, Lratd1, Mir6387, Trib2, ENSMUSG00000097580, Gm48606, Cimip5, Pdia6, Gm22748, Gm48313, Hpcal1, Ywhaq, Gm4419, Grhl1,
Gm29968, Rps7, Adi1, Mir6937, Fam110c, Gm48100, Dld, Prkar2b, 5430401H09Rik, F730043M19Rik, ENSMUSG00000052376, ENSMUSG00000089043, Snx13, Crppa, ENSMUSG00000091007, ENSMUSG00000105215, Gm4263, Arl4aos, Lsmem1, Gm17056, Gm19441, Immp2l, Nrcam, 1700031P21Rik, Akap6,
Gm47552, ENSMUSG00000096349, Gm24296, Ppp2r3c, Nkx2-9, Gemin2, Fbxo33, Gm48328, Fkbp3, Mis18bp1, Mdga2, 9330151L19Rik, Gm49383, Arf6, ENSMUSG00000052673, 5830428M24Rik, ENSMUSG00000095776, Nin, Gm48747, 4930404H11Rik, ENSMUSG00000114028, Gpr135, Six1, Mnat1, Gm47690,
Ppp2r5e, Churc1, Gm47218, Gm24994, Ccdc196, Pigh, Vti1b, ENSMUSG00000112545, Gm47767, Actn1, Galnt16, ENSMUSG00000097801, Slc8a3, S2bpcox16, Synj2bp, Gm17191, ENSMUSG00000091947, Med6, Dpf3, Acot5, Ltbp2, Dlst, Zc2hc1c, Batf, Tgfb3,
Gm48008, Ift43, Gstz1, Pomt2, Ism2, Gm48873, Gm18619, Dio2, Gm26512, Gm48015, Gm47415, Gm25486, Zc3h14, ENSMUSG00000113102, Eml5, Gm48147, Gm48382, Ttc7b, Ccdc88c, Fbln5, Slc24a4, Gm16339, Rin3, Gm37019, Itpk1,
Ubr7, Gm20604, Gon7, Gm28051, Btbd7, Otub2, Ifi27l2b, Ppp4r4, Serpina3a, Serpina3f, Serpina3g, Dicer1, Mir3069, Bdkrb1, Mir345, ENSMUSG00000113478, DQ267101, ENSMUSG00000112940, Gm19605, ENSMUSG00000114110, Cdc42bpb, Tnfaip2, Gm48248, Coa8, Bag5,
Kif26a, A530016L24Rik, Siva1, Akt1, ENSMUSG00000113830, ENSMUSG00000097476, 9230104M06Rik, Mta1, ENSMUSG00000103271, Gm37838, Ighv1-62-2, Ighv8-9, ENSMUSG00000104593, ENSMUSG00000096020, Ighv1-84, ENSMUSG00000096107, Gm48838, ENSMUSG00000113259, Akr1c14, Akr1c12, Gm47514, ENSMUSG00000114195, Gm48888, Gm30239, Ero1b,
Gm48329, B230303A05Rik, Gm48444, Mplkip, Rala, ENSMUSG00000113528, Trgv7, Zscan12, H4c12, ENSMUSG00000106281, H4c18, ENSMUSG00000106440, H4c9, Gm48489, Zfp322a, H2bc9, H4c2, ENSMUSG00000075029, ENSMUSG00000085603, Gmnn, Acot13, Tdp2, Prl3c1, Prl3a1, Gm23206,
Exoc2, Gm22330, Serpinb1-ps1, Serpinb6b, ENSMUSG00000113726, Serpinb1b, Gm11384, Serpinb9d, Serpinb9e, Pxdc1, Gm15908, Eci2, ENSMUSG00000100760, Gm47732, ENSMUSG00000114828, Ssr1, ENSMUSG00000103789, Txndc5, ENSMUSG00000114638, Slc35b3, ENSMUSG00000096932, Gm47061, Gm17364, Gm26877, ENSMUSG00000114585,
ENSMUSG00000092835, Gm22157, ENSMUSG00000100071, Hivep1, Sirt5, Nol7, A330076C08Rik, Rnf144b, A330048O09Rik, ENSMUSG00000095214, Susd3, Sema4d, Syk, Msx2, Gm48550, Higd2a, Nop16, Faf2, Gprin1, Zfp346, Nsd1, Rab24, Fam193b, Tmed9, Txndc15,
Pcbd2, Slc25a48, Smad5, ENSMUSG00000098328, ENSMUSG00000098614, ENSMUSG00000098732, 1700066J03Rik, Qng1, Gm47918, ENSMUSG00000114452, ENSMUSG00000096212, ENSMUSG00000113626, Gm3325, Zfp808, Gm3604, ENSMUSG00000095876, Platr25, ENSMUSG00000096098, Gm47587, Gm47602, Gm30709, Habp4, Gm47123, Gm49230, Cdk20,
ENSMUSG00000113696, ENSMUSG00000110393, Gm47250, Zfp712, ENSMUSG00000114516, Zfp455, Zfp595, Zfp456, Gm28041, Zfp459, Zfp874a, Gm38307, Zfp874b, Zfp87, Gm26965, BC048507, Gm48593, Ndufs6, Clptm1l, Slc6a18, Slc12a7, Sdha, Ccdc127, Gm47467, Gm31219,
Gm48566, Polr3g, Mblac2, A830009L08Rik, Ssbp2, Fam151b, Tent2, Jmy, ENSMUSG00000114056, Ap3b1, Gm9776, Gm32351, Aggf1, F2rl1, Polk, Cert1, Gm48133, Gm48138, ENSMUSG00000113379, Gfm2, Nsa2, Arhgef28, Ankra2, Utp15, ENSMUSG00000092116,
ENSMUSG00000097828, Mccc2, Rad17, ENSMUSG00000052293, ENSMUSG00000078941, Cenph, Gm29502, 4933416M06Rik, Gm54655, Gm19108, Shisal2b, Gm24527, Dimt1, Map3k1, Gm15322, ENSMUSG00000086092, Ccno, Mir449c, Cdc20b, Esm1, Gm41071, 4921509O07Rik, Gm34586, Fst, 4930544M13Rik,
4930467J12Rik, Gm47776, Gm47892, Isl1, Emb, Fgf10, Paip1, Tcstv4, Gm16741, Flnb, Abhd6, Pxk, Fam107a, Fhit, Gm3848, Atxn7, Gm48860, ENSMUSG00000114476, Gm31517, Thrb, Gm48395, Ppp3cb, 1810062O18Rik, ENSMUSG00000099966, Mir6946,
Chchd1, ENSMUSG00000097577, Gm47601, Gm17105, Zcchc24, Gm7565, ENSMUSG00000093034, Gm25697, Gm35164, Il17rb, Chdh, Rft1, Nek4, Nisch, Capn7, Gm49252, Hacl1, Btd, Gm49387, Gm49309, Ogdhl, Ercc6, Bmpr1a, Ldb3, Gm24394,
Prxl2a, Dydc1, ENSMUSG00000115354, Gm49101, ENSMUSG00000115702, ENSMUSG00000086124, Gm15222, Cnih1, Gm48933, Gmfb, Cgrrf1, ENSMUSG00000061510, Mapk1ip1l, Gm49519, Gm36146, Rnase10, Ear14, Rnase2a, Mettl17, Slc39a2, Or5au1, Snord8, Or4e2, Trav4-3, ENSMUSG00000105090,
Trav3-4, Trdj1, Traj24, Traj23, Traj1, Dad1, Slc7a7, Rem2, 1700123O20Rik, Slc7a8, Bcl2l2, Gm20521, Gm8894, Pck2, Rnf31, Psme2, Tm9sf1, Gm49747, Gmpr2, Nedd8, Adcy4, Nfatc4, Sdr39u1, Cma2, Gzme,
Gzmb, Sap18, Mir3077, Ska3, Mrpl57, Micu2, ENSMUSG00000097303, Rcbtb1, Gm47694, Mtmr6, Mipep, Mipepos, Tnfrsf19, Ebpl, Trim13, Dleu2, ENSMUSG00000097997, ENSMUSG00000098626, ENSMUSG00000099039, ENSMUSG00000084465, Neil2, Gata4, Xkr6, Kif13b, Fzd3,
Gm48449, Pnoc, Elp3, Adra1a, Gm47010, Nefl, Stc1, ENSMUSG00000114833, Nkx3-1, Bin3, Gm49417, Fhip2b, Npm2, Fndc3a, Rcbtb2, Lpar6, Gm49131, Itm2b, Lrch1, Rubcnl, Siah3, Slc25a30, Kctd4, ENSMUSG00000115092, Dnajc15,
Naa16, Pcdh8, Gm25886, Gm18074, ENSMUSG00000115821, Tbc1d4, Mycbp2, Slain1, ENSMUSG00000093192, Obi1, Rbm26, Spry2, Slitrk1, Gm37495, Mir6239, Tgds, Mir6241, ENSMUSG00000115639, Stk24, Ubac2, Gm49236, AA536875, Selenop, Ghr, Oxct1,
Rpl37, Ttc33, ENSMUSG00000087532, Ptger4, Dab2, Rictor, Il7r, Dnajc21, Gm17044, C1qtnf3, Sub1, Mtmr12, ENSMUSG00000104911, Gm38234, Cdh18, Gm48919, Gm49268, Mir7117, ENSMUSG00000115161, Trio, Gm8472, Gm49283, ENSMUSG00000068964, Cct5, Atpsckmt,
ENSMUSG00000088062, 4930592A05Rik, Matn2, ENSMUSG00000115685, Polr2k, Spag1, Gm9501, Pabpc1, Azin1, Rims2, ENSMUSG00000097232, Eny2, Nudcd1, ENSMUSG00000060530, Gm25007, Eif3h, Gm18152, Mal2, Enpp2, Tbc1d31, Fbxo32, Gm15943, Mtss1, Gm37947, Adcy8,
Tmem71, ENSMUSG00000093387, Gm24787, Ptp4a3, Gm6569, 4933427E11Rik, Gm28976, Them6, ENSMUSG00000116380, Gm28117, Mroh6, Gfus, Scrib, Puf60, Exosc4, Scrt1, Cpsf1, Zfp251, Zfp7, Gm49527, Zfp647, 1110038F14Rik, Gm49410, Txn2, Pvalb,
Ncf4, Tmprss6, C1qtnf6, Mfng, Gga1, Nol12, H1f0, Gm49544, Gcat, ENSMUSG00000116287, Pick1, Gm49486, Lgals1-ps2, Dmc1, Cby1, Fam227a, Dnal4, Gm24204, Mief1, Grap2, Gm49512, Slc25a17, Gm17597, Csdc2, Pmm1,
Cenpm, Cyp2d40, Gm29019, ENSMUSG00000116338, ENSMUSG00000075511, Ttll1, Mpped1, Sult4a1, ENSMUSG00000116072, Siral2, Cdpf1, Ttc38, ENSMUSG00000116171, Tafa5, Brd1, Zbed4, Trabd, 1810021B22Rik, Selenoo, Hdac10, Plxnb2, Dennd6b, Ppp6r2, Sbf1, Rabl2,
Slc2a13, Gxylt1, ENSMUSG00000116237, Gm30564, Dbx2, Arid2, Scaf11, Gm22045, Gm38144, Ccdc184, Arf3, Wnt1, C1ql4, Mcrs1, 1700120C14Rik, Gm25999, Gm49458, Nckap5l, Bcdin3d, Cers5, Fam186a, Dip2b, ENSMUSG00000084688, Csrnp2, Bin2,
I730030J21Rik, Tmdd1, Atg101, Krt80, Eif4b, Tns2, Slc61a1, Pfdn5, Aaas, Gm36246, Zfp597, ENSMUSG00000085048, Crebbp, Adcy9, Gm15885, Gm23483, ENSMUSG00000095347, Alg1, Mettl22, Pmm2, Tmem186, Litafd, ENSMUSG00000087982, Zc3h7a, Rsl1d1,
2610020C07Rik, Bfar, Pphln1-ps1, Mir484, Ube2v2, Mzt2, Cebpd, Pkp2, Dnm1l, Top3b, Ppil2, 2610318N02Rik, Mir130b, Mir301b, Ccdc116, Ydjc, Thap7, Gm49785, Slc7a4, Smpd4, ENSMUSG00000116936, Klhl22, AA914427, Gm49580, Comt,
Txnrd2, Gm49588, Gnb1l, Rtl10, Klhl24, Gm10241, Parl, Alg3, Eef1akmt4, Eef1ece2, Camk2n2, Magef1, 2510009E07Rik, Gm49607, 9230117E06Rik, Dgkg, C730014E05Rik, Masp1, Gm45338, Gm46545, Il1rap, Fgf12, Plaat1, Atp13a4, Opa1,
Hes1, ENSMUSG00000101888, Fam43a, Xxylt1, Acap2, Gm49713, Gm15729, Bex6, Rnf168, Muc20, Iqcg, Rpl35a, Zfp148, 1700007L15Rik, Muc13, Wdr5b, Csta2, Gm49662, Polq, Cox17, ENSMUSG00000095464, Pla1a, Igsf11, Zbtb20, Gramd1c,
Cfap44, Cd200r3, Btla, BC016579, Abhd10, Gm17900, Dppa2, Cip2a, Ift57, Mir6363, ENSMUSG00000022639, Zpld1, ENSMUSG00000094020, Gm26369, Nfkbiz, Trmt10c, Tmem45a, Gm15839, Lnp1, Tomm70a, Gm49581, Cmss1, Pros1, Gm9584, Gbe1,
Gm18550, Samsn1, Nrip1, Gm37311, Ncam2, Gm49572, Gm32624, Hemk2, Scaf4, Gm49708, Gm49709, Mis18a, Cfap298, ENSMUSG00000116607, Olig1, Mir6367, Atp5po, ENSMUSG00000087190, ENSMUSG00000097139, ENSMUSG00000116846, 1700029J03Rik, Morc3, Chaf1b, Gm48984, Gm48978,
Hlcs, Pigp, Vps26c, Psmg1, Brwd1, Get1, ENSMUSG00000088269, Mx2, Gm49797, Tmem242, Zdhhc14, ENSMUSG00000068120, Gm26595, Snx9, Dynlt1c, Rsph3b, Gm49719, Unc93a2, Tagap, Gm34684, Tcte2, Gm49936, Thbs2, Gm7531, Zfp229,
Zfp820, Zfp943, Zfp942, Zfp994, Gm7072, Zfp946, Zfp213, Paqr4, Prss41, Prss21, Tedc2, Rnps1, D330041H03Rik, Mlst8, Tsc2, Nthl1, Zfp598, Noxo1, Gfer, Rps2, Snora64, Snora78, ENSMUSG00000090101, Ndufb10, Gm50022,
Mapk8ip3, Tpsab1, Tpsb2, Ciao3, Metrn, Rhot2, Capn15, 1700022N22Rik, Nme4, Mrpl28, Luc7l, ENSMUSG00000118107, Gm50274, Ggnbp1, Uqcc2, Gm50316, Gm26724, Lemd2, Smim29, Rps10, ENSMUSG00000087387, Gm49804, Bltp3a, Gm49801, Def6,
ENSMUSG00000002250, Mapk13, Stk38, Srsf3, Gm16196, Fgd2, Gm50016, Gm50017, Gm50226, ENSMUSG00000089222, Gm50248, Abcg1, Ndufv3, Gm50455, Hsf2bp, Rrp1b, ENSMUSG00000097305, Gm26549, Zfp763, Adamts10, Hnrnpm, ENSMUSG00000098621, Tapbp, Gm19412, Pfdn6,
Wdr46, Ring1, Mir219a-1, Gm26940, Mir219c, H2-Oa, H2-DMb2, Psmb8, H2-Eb2, 1110038B12Rik, Gm25744, Lsm2, ENSMUSG00000073415, Vwa7, Ddah2, Ltb, Mir6973a, Gm52987, Tubb5, Nrm, Atat1, H2-T13, H2-T10, ENSMUSG00000092277, 2410017I17Rik,
H2-T7, ENSMUSG00000092457, ENSMUSG00000084750, Rpp21, Gm20525, Gm20526, Gabbr1, Ubd, Or14q1-ps1, Or5v1, Or5v1b, Or2y3, ENSMUSG00000106106, ENSMUSG00000118642, Enpp4, Cdc5l, B230354K17Rik, Spats1, Slc35b2, Mrps18a, Abcc10, Cul9, Srf, Mrps10, ENSMUSG00000096361,
Taf8, Gm49946, Trem3, Treml2, Dazl, Plcl2, Adgre4, Ebi3, Hdgfl2, Plin5, Fem1a, Kdm4b, Rpl36, Ndufa11, Vmac, Rfx2, Slc25a23, Dennd1c, Gm11110, Vav1, Nudt12, Gm49862, ENSMUSG00000080455, Man2a1, Gm17133,
Washc1, Ddx11, Gm36201, Zbtb14, ENSMUSG00000117069, Dlgap1, Gm49902, ENSMUSG00000097154, Myl12b, Lpin2, Spdya, Snord92, Gm25406, E330032C10Rik, Galnt14, Dpy30, Spast, Ttc27, ENSMUSG00000092979, Cebpzos, Qpct, Gm49869, Cdc42ep3, ENSMUSG00000117415, Arhgef33,
Gm10190, Map4k3, ENSMUSG00000054957, Pkdcc, Cox7a2l, Mta3, Haao, C430042M11Rik, Gm19696, Zfp36l2, Thada, Plekhh2, Dync2li1, Gm49969, Prepl, Camkmt, Six2, Pigf, Cript, ENSMUSG00000095035, ENSMUSG00000117486, Kcnk12, Ppp1r21, ENSMUSG00000092549, ENSMUSG00000105064,
Mettl4, 2700099C18Rik, Vmn1r-ps152, Gm50074, Gm6225, Cul2, Bambi, ENSMUSG00000073647, Map3k8, Gm26865, Gm50065, Arhgap12, ENSMUSG00000117519, Wac, ENSMUSG00000117505, ENSMUSG00000117641, Cetn1, Colec12, Gm50079, Thoc1, Rock1, Gprasp3, Riok3, Impact, Kctd1,
Gm7720, B4galt6, Zfp35, Rmp24, ENSMUSG00000088920, Tpgs2, AW554918, ENSMUSG00000091561, ENSMUSG00000097413, Epb41l4aos, Gm23639, Gm10548, Kdm3b, Gm22200, ENSMUSG00000117727, ENSMUSG00000088059, Mir1949, Spata24, Gm50318, Ecscr, ENSMUSG00000100320, ENSMUSG00000080529, Wdr55, Pcdhac2, Gm50122
